CHEMBL216992
Homo sapiens, DSigDB

Evidence: Therapeutic Target Database

Inhibitor (5):
SSTR3, SSTR1, SSTR5, SSTR2, SSTR4
